# Insm1 (insulinoma-associated 1)

Organism: Mus musculus
Source: DoRothEA, low-confidence levels D and E
Confidence scale: A (highest, curated) to E (lowest, predicted from motifs or co-expression)

Confidence E, negative mode of regulation (803):
Chga, D130043K22Rik, Eogt, Senp2, Dcaf11, Rtn4r, Ddx49, Plppr1, Pik3r5, Tnfrsf1b, Fbxo42, Tubb6, Kif1a, Clcnka, St3gal3, Synj1, Rad51, Gpr158, Syt13, Or10h1, Kcnk9, Ptger4, Poglut2, Mterf1b, Lmo1,
T, Ache, Trip13, Smad3, Ppt2, Otx2, Klhl34, Chrm1, Galk1, Szrd1, Gpr180, Dcaf12l2, Nrg2, Gpc3, Cx3cr1, 2610028H24Rik, Srrm3, Plb1, Vma21, Galnt2, Cyp2d11, Camkv, Mpped1, Inhbe, Atg9b,
Chrm3, Prdx6b, Fam178b, Hoxb8, Peg3, Cramp1, Casq1, Itpka, Crem, Amd1, Ccdc85c, Pias4, Adcyap1, Orc1, Pou5f2, Hlcs, Erich1, Lrch1, Gale, Dner, Dll4, Ttbk1, Kcnmb4, Zfp84, Surf4,
Trp73, Atoh1, Cdx2, Apba2, Rgs3, Tsen34, Il11, Rgs7, Txndc16, Pde6b, Atcay, Ralyl, Lcn4, Ldhal6b, Prmt3, Tmem217, Sncb, Map4k5, Tead1, Adamts18, Mpped2, Cacng2, Ins2, Cyp2d40, C1qa,
Cyp2d12, Wdr83, Bnip5, 2310057M21Rik, Cacna1b, Gpr15lg, St18, Kcne5, Rbm17, Bbox1, Ubtd2, Snap91, Lamc2, Inpp4b, Sgta, Yars2, Slc4a10, Dcx, Rgcc, Gck, Emid1, Mrps6, Pld6, Gfap, Riiad1,
Dio3, Scg3, Id3, Larp1, Ip6k1, Scg2, Kcnab2, Or10h1b, Unc5d, Uncx, Rapgef3, Vps37d, Phpt1, Adora2a, Fbxl8, Celsr3, Znrf2, Pdcl2, Nadk2, Trim25, Adam30, Fmnl1, Spin4, Myo15a, Spaca5,
Ugt3a2, Msrb3, P4ha3, Tiam1, Tarbp2, Dnmt3c, Neo1, Nt5dc3, Kcp, Opn5, Idh3a, Snap25, Eno3, Plcl2, Myt1, Syce1, Kcnj9, Ace, Trhr, Slco5a1, Tab2, Unkl, Tcl1b3, Lbr, Slc19a1,
Abr, AI593442, Rasl10b, Neurod1, Aqp2, Rreb1, Arsg, Cdan1, Rtl5, Adam8, Zic3, Slc22a17, Rtn4rl1, Cntnap2, Tmem82, Nopchap1, Xkr7, Ghrhr, Mst1r, Hey2, E2f2, Plin4, Wdr27, Ptprn, Ednra,
Aldh18a1, Dmrt3, Celf4, Pias2, Slc4a7, Iffo1, Fmnl2, Gpr161, Cask, Pyy, Man2b1, Dpysl3, Lrrc25, Galnt7, Snx11, Phka2, Cactin, Ciao3, Elavl4, Mccc2, Barhl1, Cpt1b, B3gnt3, Rbpjl, Slc22a13b,
Grm5, Scn5a, Gfpt2, Fbxl16, Vars2, Nags, Grin1, Otos, Bmal1, Clasp1, Rundc3a, Stkld1, Lhfpl4, Rab3b, Tktl1, Vsig8, Tcea2, Apeh, Ins1, Tex28, Tcl1b1, Dmap1, Sstr3, Birc6, Pth,
Actl6b, Gfra3, Cpne7, Pgm3, Zic2, Cdc42ep4, Klhl30, Xkr6, Fbrs, Mrpl4, Thrb, Tmem63c, Neurl1a, Tmprss6, Tnfrsf14, Kdm6a, Cyp2d22, Insyn1, Hic2, Strbp, Dnase1l3, Trpv6, Cacna1g, Mtm1, Timmdc1,
Glra2, Podxl2, Pm20d2, F10, Ppt1, Wnt5b, Vwa2, Ube2q1, Six6, Tspo, Tcl1b4, Samd14, Pear1, Sgcg, Prpf38a, Gorasp1, Ppp1r17, Gprc5b, Spats1, Fam193b, Sowaha, Cplx2, Slc25a25, Ptges3, Guca1a,
Fxyd1, Snph, Cav1, Tmprss2, Erich5, Krt17, Tcaim, Tas2r138, Slc33a1, Tmem229a, 5031439G07Rik, Cdh22, Sertad3, Vegfb, Tcl1, Abcg1, Spata46, Cacna1a, Gh, Defb36, Phf24, Slc37a2, Sez6l, Nell2, Prrt1,
Ube2f, Commd6, Slc17a7, Wipf1, Tmem130, Brd2, Parp10, Or10h5, Mrps24, Fshb, Dnai1, Pde4dip, Map7d2, Slc6a17, Ehmt1, Lhx6, Nalf1, Scg5, Ccdc8, Ahsg, Vstm2l, Opa3, Galnt2l, Gnai1, Ror2,
Als2cl, Slfn5, Glra3, Aspscr1, Acer1, Grm4, Hepacam2, Frmpd1, Sohlh1, Chgb, Mxra8, Mterf1a, Papola, Amer1, Foxred2, Abcc10, Lingo2, Slc22a14, Nek6, Cyp2d34, Rwdd1, Traf1, Slc17a6, Ptbp2, Arhgef28,
Usp45, Epha10, Asz1, Ripply2, Il1f9, 8030474K03Rik, Syndig1l, Pclo, 5730480H06Rik, Tpgs1, Ids, Scarb1, Kcnip4, Kcnh6, Sh2d3c, Syt5, Obp2a, Gpr62, Orc2, Itsn1, Ramp3, Picalm, Slc44a5, Ugt3a1, Crybg3,
Cyp2d9, Tmem201, Zfhx2, Dpagt1, Arsa, Hmgcll1, Wwc1, Katnal2, Atp2b2, Cdk5r2, Casr, Trpm5, Crh, Akp3, Ttc21a, Ttc9, Zfp711, Bst2, Kbtbd7, Alpi, Plxna4, Unc5a, Kcnn3, Mical3, Aldh3a2,
Stx1b, Slc25a34, Chac1, Hspb6, Srcin1, Psd, Camk2b, Chrnb2, Nme9, Med12l, Wdr13, Zfp354a, Gng13, Slit3, 4933412E24Rik, Vwa5b2, Pnck, Dnah2, Tagln3, Vstm2a, Slc75a1, Brf1, Stx1a, Ripk3, 1700113H08Rik,
Slc66a3, Wdr83os, Psat1, Pik3r2, Kirrel2, Eef1a2, Wnk4, Slc12a5, Tdrkh, Ube3d, Syde2, Zswim8, Jade1, Csn1s1, Atp6v1h, Golph3, Ddc, Slc5a3, Tmem229b, Pou2f3, Ybx2, Fryl, Aplp1, Tcerg1l, Adrb2,
Fmr1, Strip1, Lgals1, Fpgs, Brinp2, Erbb3, Dennd6a, CK137956, P2rx6, Cd164l2, Nyap1, Capza3, Tceal5, Slc22a8, Ecm1, Kcnip1, Spryd7, Rnd2, Bcan, Magel2, Plek2, Parp3, Baz2a, Cyp2r1, Ophn1,
Acads, Brd9, Nnmt, Cry1, Proser3, Casc3, Abcc8, Casp7, Snrpn, Pcnt, Agbl4, Pmp22, Camsap3, Csf3r, Dlg3, Sez6l2, Maf1, Elmo2, Ldb3, Klhl28, Arhgef25, Il23a, Adgra1, St8sia3, Dcaf12l1,
Tlr7, Dll3, Pianp, Rrp9, Nol4, Litaf, Abhd17a, Chrnb4, Magix, Rwdd2a, Ptprn2, Sst, Tnfrsf13c, Rbfox3, Prss22, Cpsf1, Fam167a, Cldn4, Syt4, Rras2, Tmem151a, Ikbkg, Psd3, Cd8a, Smad7,
Ttll4, Mob2, Lrrc26, Rimbp2, Cdc14a, Pdia4, Kcnj6, Sftpb, Ctnna2, Tyro3, Fhad1, Nrl, Rit2, Tnfrsf13b, Coro2b, Acox3, Dnmt3b, Slc6a19, Cep126, Myt1l, Muc6, Arhgef1, Nkx2-2, Ascl1, Pla2g4f,
Usp18, Mfap4, Cdk4, Htr2c, Gabrg2, Ovol1, Pip5kl1, Dcaf15, Ikbkb, Chst8, Pcsk1n, Trp53bp1, Myh10, Ano9, B4galnt3, Marchf4, Cyp2d10, Pou2af1, Sema3f, Riox1, Caps2, Sharpin, Cxcl14, Gpr137c, Mib2,
Yes1, Dhx58, Kbtbd6, Nr0b2, Clcnkb, Ctnnbip1, Usp51, Cckbr, Lrrtm3, Ftmt, Zfr2, Tmem151b, Cuedc1, Hcrt, Chd5, Mast1, Prdx6, Ina, Snx21, St6galnac2, Mmp9, Lgmn, Ksr2, Slc29a4, Alppl2,
Esr1, Nup54, Dpp6, Basp1, Atp6v1b1, Zfp553, Serpine2, Brsk2, Lhx3, Sdc3, Neurog3, L1cam, Stxbp6, Bcl2l10, Sh3gl2, Acvr1b, C130074G19Rik, Lhfpl3, Fblim1, Rax, Amer3, Chn2, Ric8a, Prex1, Piwil4,
Plcb2, Mcub, Nfasc, Kif1b, Myo7b, Irgc, Arx, Casp2, Phactr3, Rad9a, Rgs12, Arhgap36, Naprt, Mab21l4, Elapor1, Obp2b, Nherf2, Tmem44, Enpp2, Unc79, Dgkk, Wbp2nl, Arpp21, Slc44a2, Slc22a13,
Otulinl, Ccdc42, Adamts7, Caly, Btbd6, St6galnac6, Lrp6, Tmem131, Vgf, Atrnl1, Lrrc36, Csad, Aff2, Samd12, Ctbp1, Zfp385a, Smg6, Ccdc188, Krt9, Pglyrp2, Asic2, Ptk6, Orai3, Syngr4, Tdrd5,
Glb1l3, Krtap4-7, Dhtkd1, Ms4a8a, Rbm20, Cnih2, Tead4, Aacs, Lrrc73, Panx2, Puf60, Tceal3, Maged2, Spry1, Slc60a1, Cpn1, Ca10, Ldaf1, Tcl1b5, Stard10, Jakmip1, Cilp2, Cyp2d26, Eif2ak2, Tcl1b2,
Anapc13, Axin2, Krtap5-2, Perm1, Tlcd3b, Rspo2, Cd226, Trim6, Sfmbt1, Kcnk10, Tox3, Slc31a2, Mprip, Prelid3b, Zfp78, Dscaml1, Jakmip3, Hspb7, Rabac1, Mdga1, Amd2, Tceal6, Glyctk, Kcnh2, Mgat5b,
Cacna2d2, Slc25a22, Gcgr, Tcf3, Cfap61, Lrfn2, L3mbtl1, Mustn1, Clec9a, Cdpf1, Gng4, Hdac7, Gpt, Syp, Gpr6, Ttpal, Sertm2, Hs3st3a1, Foxl2, Syt7, Lypd2, Ptch1, Map2k1, Krtap8-1, Muc16,
Ccdc117, Rab26, Celf3, Elavl2, Niban2, Trpa1, Camta1, Olfml2b, Mad1l1, Cacna1c, Nefl, Slc18a3, Irag2, Tmtc4, Lrrfip1, Cope, Stard4, Sfta2, Zdhhc1, Klc3, Fsd1, Sox6, Egr4, Cnot6, Sntg1,
Rab11fip5, Mtf1, Kdm5b
